# ACTH-secreting pituitary adenoma

Organism: Xenopus tropicalis
Source: Alliance of Genome Resources disease annotations
Evidence codes: IEA electronic annotation

A functioning pituitary adenoma that characterized by excess cortisol a primary cause of Cushing's syndrome.

Associated genes (2):
- avpr1b (arginine vasopressin receptor 1B): marker via orthology, IEA based on AVPR1B (Hsa)
- usp8 (ubiquitin specific peptidase 8): implicated via orthology, IEA based on USP8 (Hsa)

Identifier: DOID:7004
Synonyms: ACTH Producing Pituitary Adenoma; ACTH-producing pituitary adenomas; ACTH-Secreting Pituitary Adenomas; Corticotroph Adenoma; Corticotroph Adenomas; corticotropinoma
Parent terms: is a functioning pituitary adenoma
